Organism: Macaca mulatta
Source: Gene Ontology annotations
Aspect: biological process
Evidence codes: IEA electronic annotation

Genes annotated directly (1):
- ARRB2 (arrestin beta 2): involved in, IEA

GO term: adult walking behavior
The behavior of an adult relating to the progression of that organism along the ground by the process of lifting and setting down each leg.
Identifier: GO:0007628
Synonyms: adult walking behaviour
Parent terms: is a adult locomotory behavior; is a walking behavior
